Elevated expression in Late spermatids (cell type) (part 5 of 5)
Homo sapiens, Human Protein Atlas

Genes, continued:
- LECT2: (cell type enhanced, 63.8 nCPM)
- ARL13A: (group enriched, 88.9 nCPM)
- CNIH3: (cell type enhanced, 116.6 nCPM)
- LRRC3C (leucine rich repeat containing 3C): (cell type enhanced, 4.0 nCPM)
- PSMF1 (proteasome inhibitor subunit 1): (cell type enriched, 6955.3 nCPM)
- TFAM: (group enriched, 1338.0 nCPM)
- OSER1: (cell type enhanced, 3497.0 nCPM)
- LRTOMT: (cell type enhanced, 25.8 nCPM)
- ISLR2: (group enriched, 180.4 nCPM)
- ZNF514: (cell type enhanced, 28.6 nCPM)
- ZNF892: (cell type enhanced, 33.8 nCPM)
- PPP1R2C: (group enriched, 658.0 nCPM)
- FAM20A: (cell type enhanced, 311.4 nCPM)
- KLHDC9: (group enriched, 589.9 nCPM)
- ZNF415: (cell type enhanced, 68.3 nCPM)
- GPRC5B (G protein-coupled receptor class C group 5 member B): (cell type enhanced, 325.9 nCPM)
- PRM1: (cell type enriched, 1088815.8 nCPM)
- TTC29: (group enriched, 633.1 nCPM)
- ABT1: (cell type enhanced, 141.8 nCPM)
- MSTN: (cell type enhanced, 7.0 nCPM)
- RAB11FIP4: (cell type enriched, 2009.6 nCPM)
- CAMLG: (cell type enhanced, 2733.3 nCPM)
- THAP5 (THAP domain containing 5): (group enriched, 114.8 nCPM)
- MYL4: (group enriched, 82.2 nCPM)
- ANAPC11: (cell type enhanced, 1837.4 nCPM)
- MOGS: (cell type enriched, 378.2 nCPM)
- GAPDHS: (cell type enriched, 14190.3 nCPM)
- NUPR2: (cell type enriched, 27700.1 nCPM)
- FAM229B: (cell type enhanced, 10748.3 nCPM)
- ADAM29: (group enriched, 438.8 nCPM)
- TINF2: (cell type enhanced, 8.6 nCPM)
- LASP1: (cell type enhanced, 1082.0 nCPM)
- MSRA: (cell type enhanced, 228.0 nCPM)
- KIRREL3: (cell type enhanced, 412.7 nCPM)
- SFXN5: (cell type enhanced, 245.9 nCPM)
- STMN1: (cell type enhanced, 3456.7 nCPM)
- SEPTIN3: (cell type enhanced, 46.7 nCPM)
- MRPL21: (cell type enhanced, 287.7 nCPM)
- MIB2: (cell type enhanced, 408.6 nCPM)
- SLC36A3 (solute carrier family 36 member 3): (group enriched, 225.5 nCPM)
- ACAT2: (cell type enhanced, 190.1 nCPM)
- GAREM2: (cell type enhanced, 11.1 nCPM)
- CLK4: (cell type enhanced, 773.4 nCPM)
- DNAJA4: (cell type enhanced, 2211.9 nCPM)
- SLFNL1: (cell type enriched, 1283.5 nCPM)
- NDRG3: (cell type enhanced, 458.0 nCPM)
- ATAT1: (cell type enhanced, 42.0 nCPM)
- MPP2: (cell type enhanced, 39.1 nCPM)
- ZNF423: (cell type enhanced, 152.7 nCPM)
- KPNA2: (cell type enhanced, 324.4 nCPM)
- ZNF75D: (cell type enhanced, 475.7 nCPM)
- TEX35 (testis expressed 35): (group enriched, 3259.1 nCPM)
- CYB5D1: (cell type enhanced, 28.8 nCPM)
- DCUN1D3: (cell type enhanced, 1.2 nCPM)
- SCML4: (cell type enhanced, 280.3 nCPM)
- TRAM2: (cell type enhanced, 199.4 nCPM)
- DUSP21: (cell type enriched, 518.9 nCPM)
- DCAF10: (cell type enhanced, 571.1 nCPM)
- ELFN1: (cell type enhanced, 17.9 nCPM)
- NUP214 (nucleoporin 214): (cell type enhanced, 593.5 nCPM)
- PFN3: (group enriched, 2308.6 nCPM)
- SEPTIN5 (septin 5): (cell type enhanced, 29.8 nCPM)
- MSTO1: (cell type enriched, 424.3 nCPM)
- PUF60: (cell type enhanced, 30.4 nCPM)
- GLRX2: (group enriched, 2933.9 nCPM)
- SKAP2: (cell type enhanced, 601.1 nCPM)
- IQSEC2 (IQ motif and Sec7 domain ArfGEF 2): (cell type enhanced, 111.7 nCPM)
- MICAL2: (cell type enhanced, 409.3 nCPM)
- PEX10: (cell type enriched, 366.9 nCPM)
- KCNMB3: (cell type enhanced, 26.7 nCPM)
- HYOU1: (cell type enhanced, 29.9 nCPM)
- GARIN4: (group enriched, 601.7 nCPM)
- CCNB1IP1: (cell type enhanced, 169.1 nCPM)
- ACRV1: (group enriched, 332.2 nCPM)
- TMEM269: (cell type enriched, 122.1 nCPM)
- ENTPD6: (cell type enhanced, 115.1 nCPM)
- RAD21L1: (group enriched, 201.8 nCPM)
- CAGE1: (cell type enhanced, 82.9 nCPM)
- NDST2 (N-deacetylase and N-sulfotransferase 2): (cell type enhanced, 5.1 nCPM)
- LRRC24 (leucine rich repeat containing 24): (cell type enhanced, 114.6 nCPM)
- ATPAF1 (ATP synthase mitochondrial F1 complex assembly factor 1): (group enriched, 647.3 nCPM)
- STIMATE: (cell type enhanced, 11.6 nCPM)
- NDE1: (cell type enhanced, 23.6 nCPM)
- APBB3: (cell type enhanced, 61.0 nCPM)
- SLC39A3: (cell type enhanced, 11.3 nCPM)
- ENTR1: (cell type enhanced, 74.2 nCPM)
- KCNH7: (cell type enhanced, 359.2 nCPM)
- HOGA1: (cell type enhanced, 14.7 nCPM)
- HUS1: (cell type enhanced, 75.3 nCPM)
- GPR45: (group enriched, 14.4 nCPM)
- KCNRG: (cell type enhanced, 20.3 nCPM)
- SPATC1L: (cell type enhanced, 5.6 nCPM)
- KIF5A: (cell type enhanced, 60.3 nCPM)
- MED25: (cell type enhanced, 184.5 nCPM)
- DUSP3: (cell type enhanced, 287.5 nCPM)
- EPN1: (cell type enhanced, 315.0 nCPM)
- FRAT1: (cell type enhanced, 135.4 nCPM)
- WDR83: (cell type enhanced, 113.0 nCPM)
- MECR: (cell type enhanced, 184.2 nCPM)
- TLE4: (cell type enhanced, 2003.5 nCPM)
- GOLGA7B (golgin A7 family member B): (cell type enhanced, 25.5 nCPM)
- SOFU1: (group enriched, 6.4 nCPM)
- FAM53B: (cell type enhanced, 4.0 nCPM)
- NATD1: (cell type enhanced, 77.3 nCPM)
- STX2: (cell type enhanced, 145.4 nCPM)
- WDR24: (cell type enhanced, 76.0 nCPM)
- KLK15: (cell type enhanced, 13.9 nCPM)
- OR5AC2: (group enriched, 1.4 nCPM)
- APLF: (group enriched, 352.4 nCPM)
- SYN3: (cell type enhanced, 510.6 nCPM)
- PCGF5: (cell type enhanced, 633.5 nCPM)
- RFFL: (cell type enhanced, 151.6 nCPM)
- MS4A13 (membrane spanning 4-domains A13): (cell type enhanced, 89.3 nCPM)
- SLC38A7: (group enriched, 1386.6 nCPM)
- MRPL51: (cell type enhanced, 630.9 nCPM)
- DDX55: (cell type enhanced, 107.9 nCPM)
- SPDYE1: (cell type enhanced, 50.2 nCPM)
- DDI1: (cell type enhanced, 1504.0 nCPM)
- SMG9: (cell type enriched, 584.7 nCPM)
- AKIRIN1: (group enriched, 1810.4 nCPM)
- CXorf58: (cell type enhanced, 9.1 nCPM)
- MMP28: (cell type enhanced, 54.7 nCPM)
- PHF2: (cell type enriched, 1087.6 nCPM)
- IL21: (cell type enhanced, 8.6 nCPM)
- CDKN2A: (cell type enhanced, 681.3 nCPM)
- RFLNA: (cell type enhanced, 82.7 nCPM)
- BMERB1: (cell type enhanced, 312.9 nCPM)
- ACTL9: (group enriched, 3435.2 nCPM)
- GKAP1: (group enriched, 667.8 nCPM)
- PSME3: (cell type enhanced, 177.7 nCPM)
- MAP1LC3A: (cell type enhanced, 1113.5 nCPM)
- MORC1: (cell type enhanced, 52.2 nCPM)
- RGMB: (cell type enhanced, 91.7 nCPM)
- ZNG1F: (cell type enhanced, 41.1 nCPM)
- CCDC169-SOHLH2: (group enriched, 22.7 nCPM)
- TMC7: (cell type enhanced, 65.4 nCPM)
- CSNK1A1L: (group enriched, 30.0 nCPM)
- PHOSPHO2: (cell type enhanced, 9.5 nCPM)
- UFD1: (cell type enhanced, 335.7 nCPM)
- COX7A1: (cell type enhanced, 157.2 nCPM)
- DRD3: (cell type enhanced, 70.7 nCPM)
- IQCM: (cell type enhanced, 26.9 nCPM)
- RFX1: (cell type enhanced, 44.8 nCPM)
- SPMIP10: (cell type enhanced, 169.9 nCPM)
- CSTL1: (group enriched, 102.5 nCPM)
- ATP6V1F: (cell type enhanced, 1415.3 nCPM)
- C22orf42: (group enriched, 46.8 nCPM)
- NUDT11: (cell type enhanced, 18.9 nCPM)
- TEX36: (group enriched, 631.4 nCPM)
- SVIP: (cell type enhanced, 386.4 nCPM)
- IL7: (cell type enhanced, 246.7 nCPM)
- GIT1: (cell type enhanced, 134.2 nCPM)
- ABCF1: (cell type enhanced, 151.9 nCPM)
- SEL1L2: (cell type enhanced, 240.7 nCPM)
- CRYGC: (cell type enhanced, 1.1 nCPM)
- ADCY10: (group enriched, 133.4 nCPM)
- STK16: (cell type enhanced, 94.5 nCPM)
- ADSS1 (adenylosuccinate synthase 1): (cell type enhanced, 127.5 nCPM)
- NECAP1: (cell type enhanced, 9.6 nCPM)
- TEX22: (group enriched, 970.7 nCPM)
- DGAT2: (cell type enhanced, 110.7 nCPM)
- DPRX: (cell type enhanced, 2.7 nCPM)
- SRPK2: (cell type enhanced, 3787.4 nCPM)
- CCDC25: (cell type enhanced, 233.6 nCPM)
- WDR20: (cell type enhanced, 367.6 nCPM)
- MFSD6L: (cell type enhanced, 55.2 nCPM)
- ZNF585A: (cell type enhanced, 6.5 nCPM)
- IL13: (cell type enhanced, 375.5 nCPM)
- ZNF865: (cell type enriched, 155.5 nCPM)
- GDPD3: (group enriched, 706.0 nCPM)
- PRR30: (group enriched, 1334.0 nCPM)
- HYAL3: (cell type enriched, 435.9 nCPM)
- PLEKHB1: (cell type enhanced, 322.0 nCPM)
- C5orf52: (cell type enriched, 3320.5 nCPM)
- RNF148: (cell type enhanced, 2.0 nCPM)
- JPT2 (Jupiter microtubule associated homolog 2): (cell type enhanced, 223.2 nCPM)
- PCDHA10: (group enriched, 2.8 nCPM)
- MOV10L1: (cell type enhanced, 451.1 nCPM)
- MFF: (group enriched, 3172.8 nCPM)
- SLC25A52: (group enriched, 163.6 nCPM)
- TRMT2A: (group enriched, 351.0 nCPM)
- WFDC1: (cell type enhanced, 64.8 nCPM)
- RTN4RL1: (group enriched, 1254.8 nCPM)
- C1orf232: (cell type enhanced, 1.0 nCPM)
- CHCT1: (group enriched, 690.9 nCPM)
- ZCCHC13: (group enriched, 994.0 nCPM)
- DYNC2I2: (cell type enhanced, 367.9 nCPM)
- TWF2: (cell type enhanced, 37.6 nCPM)
- CNTD1: (cell type enhanced, 174.3 nCPM)
- RAB27B (RAB27B, member RAS oncogene family): (cell type enhanced, 295.3 nCPM)
- PRADC1: (cell type enhanced, 256.5 nCPM)
- LRRCC1: (cell type enhanced, 246.7 nCPM)
- TUBA3C: (cell type enhanced, 279.9 nCPM)
- PDE6D: (cell type enhanced, 218.2 nCPM)
- C19orf53: (cell type enhanced, 1069.6 nCPM)
- HBP1: (cell type enriched, 487.4 nCPM)
- CCNYL1B (cyclin Y like 1B): (group enriched, 10.1 nCPM)
- NME8 (NME/NM23 family member 8): (group enriched, 27.7 nCPM)
- SNAPC5: (cell type enhanced, 128.7 nCPM)
- CALCOCO2 (calcium binding and coiled-coil domain 2): (cell type enhanced, 410.2 nCPM)
- C11orf42: (cell type enriched, 1337.0 nCPM)
- PPEF1: (cell type enhanced, 257.1 nCPM)
- EPB41L3: (cell type enhanced, 459.7 nCPM)
- B3GALT9: (cell type enhanced, 47.5 nCPM)
- TMEM120A: (cell type enriched, 1752.4 nCPM)
- UBL7: (cell type enhanced, 248.1 nCPM)
- CFAP68: (cell type enriched, 1840.2 nCPM)
- YPEL4: (cell type enhanced, 20.1 nCPM)
- SPANXN5: (group enriched, 111.4 nCPM)
- TGM7: (cell type enhanced, 23.5 nCPM)
- LSM14B: (group enriched, 901.7 nCPM)
- KAT8: (cell type enhanced, 230.1 nCPM)
- BTBD16: (cell type enhanced, 86.3 nCPM)
- DHX16: (cell type enhanced, 57.7 nCPM)
- RGS22: (cell type enhanced, 2834.8 nCPM)
- SFXN3: (cell type enhanced, 275.1 nCPM)
- CATSPER3: (group enriched, 79.8 nCPM)
- UGT3A2: (cell type enhanced, 14.7 nCPM)
- TCEA2 (transcription elongation factor A2): (cell type enhanced, 259.5 nCPM)
- TULP2: (cell type enhanced, 373.0 nCPM)
- CRB2: (cell type enhanced, 29.2 nCPM)
- PPP2R3C: (cell type enhanced, 286.4 nCPM)
- ARHGAP23: (cell type enhanced, 18.7 nCPM)
- DZIP1: (group enriched, 1213.7 nCPM)
- SYT9: (cell type enhanced, 63.7 nCPM)
- LRRC46: (cell type enhanced, 85.5 nCPM)
- BACE1 (beta-secretase 1): (cell type enhanced, 587.5 nCPM)
- C10orf53: (cell type enriched, 2419.4 nCPM)
- DCAF12L1: (cell type enhanced, 71.6 nCPM)
- ADAD1: (group enriched, 1596.0 nCPM)
- TXNDC2: (cell type enhanced, 154.1 nCPM)
- C3orf18 (chromosome 3 open reading frame 18): (group enriched, 105.4 nCPM)
- GDPD4: (cell type enhanced, 21.9 nCPM)
- SVOP: (cell type enhanced, 184.8 nCPM)
- MRPS25 (mitochondrial ribosomal protein S25): (cell type enhanced, 141.2 nCPM)
- SSRP1: (cell type enhanced, 212.2 nCPM)
- COX7B2: (cell type enhanced, 234.1 nCPM)
- PFKFB2: (cell type enhanced, 344.8 nCPM)
- AFAP1: (cell type enhanced, 643.5 nCPM)
- CNGA3: (cell type enhanced, 11.5 nCPM)
- CD37: (cell type enhanced, 351.2 nCPM)
- TRBV7-3: (group enriched, 16.4 nCPM)
- BLOC1S5: (cell type enhanced, 4.7 nCPM)
- RASSF8: (cell type enhanced, 1047.8 nCPM)
- ZNF705A: (group enriched, 3.6 nCPM)
- METTL1: (cell type enhanced, 12.7 nCPM)
- CLPX: (cell type enhanced, 423.5 nCPM)
- SPEGNB: (cell type enhanced, 8.6 nCPM)
- C6orf118: (cell type enhanced, 80.6 nCPM)
- APOBEC2: (cell type enhanced, 32.5 nCPM)
- LYRM7: (cell type enhanced, 345.9 nCPM)
- STK40: (cell type enhanced, 382.6 nCPM)
- SPMIP5: (group enriched, 2527.3 nCPM)
- MFAP3L: (cell type enriched, 3094.5 nCPM)
- HBZ (hemoglobin subunit zeta): (cell type enriched, 226.8 nCPM)
- EIF4E2: (cell type enhanced, 489.4 nCPM)
- PDCL2: (group enriched, 904.2 nCPM)
- RNF151: (group enriched, 1977.0 nCPM)
- CIMIP6: (group enriched, 738.4 nCPM)
- SLC46A1: (cell type enhanced, 35.4 nCPM)
- MYCBPAP: (cell type enhanced, 201.8 nCPM)
- GABBR2: (cell type enhanced, 66.5 nCPM)
- EIF5: (cell type enhanced, 1162.6 nCPM)
- CABYR: (group enriched, 5981.3 nCPM)
- CFAP57 (cilia and flagella associated protein 57): (cell type enhanced, 40.6 nCPM)
- CMTM1: (cell type enhanced, 197.5 nCPM)
- KIF5C (kinesin family member 5C): (cell type enhanced, 878.4 nCPM)
- ZNF683 (zinc finger protein 683): (group enriched, 639.4 nCPM)
- MROH2A: (cell type enhanced, 8.3 nCPM)
- NUFIP1: (cell type enhanced, 110.9 nCPM)
- GOSR2: (cell type enhanced, 146.5 nCPM)
- ZSCAN31: (cell type enhanced, 77.7 nCPM)
- GON7: (cell type enhanced, 8.8 nCPM)
- ZC3H15: (cell type enhanced, 501.5 nCPM)
- POLR2I: (group enriched, 3808.5 nCPM)
- CEP76 (centrosomal protein 76): (cell type enhanced, 72.3 nCPM)
- F12: (cell type enhanced, 62.8 nCPM)
- DALRD3 (DALR anticodon binding domain containing 3): (cell type enhanced, 452.2 nCPM)
- TTC16: (group enriched, 427.3 nCPM)
- SNAP47: (cell type enhanced, 141.8 nCPM)
- CDCA5: (cell type enhanced, 208.1 nCPM)
- MCRIP1 (MAPK regulated corepressor interacting protein 1): (cell type enhanced, 48.9 nCPM)
- GNG14: (cell type enriched, 6.2 nCPM)
- NPIPB7: (cell type enhanced, 9.5 nCPM)
- TREML2: (cell type enhanced, 59.9 nCPM)
- INTS11: (cell type enhanced, 559.3 nCPM)
- RUNDC3A (RUN domain containing 3A): (cell type enhanced, 150.0 nCPM)
- DYDC2: (cell type enhanced, 49.6 nCPM)
- TBL2: (group enriched, 764.0 nCPM)
- PJVK: (cell type enhanced, 140.5 nCPM)
- LYPLA1: (cell type enhanced, 1093.6 nCPM)
- SUGP1: (cell type enhanced, 174.7 nCPM)
- HEMGN: (cell type enhanced, 2277.6 nCPM)
- ADORA3: (group enriched, 4.7 nCPM)
- COPRS: (cell type enhanced, 421.7 nCPM)
- OR8A1: (cell type enhanced, 3.6 nCPM)
- IRGQ: (cell type enhanced, 5.0 nCPM)
- ADO: (group enriched, 524.5 nCPM)
- C1orf226: (cell type enhanced, 62.1 nCPM)
- ELAVL4: (cell type enhanced, 346.0 nCPM)
- FLCN: (cell type enhanced, 15.7 nCPM)
- CIBAR1: (group enriched, 952.0 nCPM)
- TESC: (cell type enhanced, 561.8 nCPM)
- DCTN2: (cell type enhanced, 425.6 nCPM)
- SPMIP2: (group enriched, 124.7 nCPM)
- CLDN34: (group enriched, 8.3 nCPM)
- CFAP58: (cell type enhanced, 77.6 nCPM)
- FAM228A: (cell type enhanced, 15.6 nCPM)
- RNF6: (cell type enhanced, 238.1 nCPM)
- TMPRSS6: (group enriched, 246.6 nCPM)
- NEK6: (cell type enhanced, 153.3 nCPM)
- TMX4: (cell type enhanced, 2315.9 nCPM)
- EFCC1: (cell type enhanced, 199.4 nCPM)
- MKRN1: (cell type enhanced, 509.7 nCPM)
- PCSK4 (proprotein convertase subtilisin/kexin type 4): (cell type enriched, 1192.2 nCPM)
- URI1: (cell type enhanced, 625.2 nCPM)
- TIMM50 (translocase of inner mitochondrial membrane 50): (cell type enriched, 1046.5 nCPM)
- POLD2: (cell type enhanced, 495.8 nCPM)
- STARD6 (StAR related lipid transfer domain containing 6): (group enriched, 445.1 nCPM)
- SOX30: (cell type enhanced, 94.9 nCPM)
- H2BW2: (group enriched, 14.9 nCPM)
- CFAP99: (cell type enhanced, 27.7 nCPM)
- LRRC63: (cell type enhanced, 40.3 nCPM)
- SPMIP8: (group enriched, 594.7 nCPM)
- CEP70: (cell type enhanced, 450.9 nCPM)
- TBCB: (cell type enhanced, 370.5 nCPM)
- ASB8: (cell type enhanced, 133.9 nCPM)
- TPGS2: (cell type enhanced, 1756.0 nCPM)
- SNAPC3: (cell type enhanced, 402.4 nCPM)
- CTSF: (cell type enhanced, 536.7 nCPM)
- DHX36: (cell type enhanced, 455.4 nCPM)
- AP1M1: (cell type enhanced, 160.2 nCPM)
- ZNF433: (cell type enhanced, 175.3 nCPM)
- EEF1AKMT3: (cell type enhanced, 23.1 nCPM)
- ZNF577: (cell type enhanced, 97.8 nCPM)
- SLC38A6: (cell type enhanced, 221.0 nCPM)
- TRIM29 (tripartite motif containing 29): (cell type enhanced, 252.4 nCPM)
- ADSS2: (cell type enhanced, 215.1 nCPM)
- MEIOC: (cell type enhanced, 929.6 nCPM)
- HSPB9: (cell type enriched, 1561.0 nCPM)
- GGH: (cell type enhanced, 184.8 nCPM)
- CCER1: (group enriched, 131.0 nCPM)
- PLBD2: (cell type enriched, 848.5 nCPM)
- OR2H1: (group enriched, 3.6 nCPM)
- CCDC158: (cell type enhanced, 144.1 nCPM)
- ZNHIT2: (cell type enhanced, 1220.4 nCPM)
- VARS1: (group enriched, 211.4 nCPM)
- QARS1: (cell type enhanced, 913.0 nCPM)
- ENSG00000249967: (cell type enhanced, 31.3 nCPM)
- CATSPERD: (cell type enhanced, 219.1 nCPM)
- GRINA: (cell type enhanced, 756.4 nCPM)
- ERMAP: (cell type enhanced, 65.7 nCPM)
- SLC25A23: (cell type enhanced, 104.3 nCPM)
- CAMTA2: (cell type enhanced, 84.7 nCPM)
- ZNF614: (cell type enhanced, 49.7 nCPM)
- IFT172: (cell type enhanced, 924.8 nCPM)
- OSGIN1: (cell type enriched, 527.6 nCPM)
- GATA4: (cell type enhanced, 23.3 nCPM)
- IGDCC3: (cell type enhanced, 139.3 nCPM)
- ZFAND4: (cell type enhanced, 1225.3 nCPM)
- PSMC3: (cell type enhanced, 321.7 nCPM)
- INPP5K (inositol polyphosphate-5-phosphatase K): (group enriched, 612.1 nCPM)
- GORASP2: (cell type enhanced, 639.8 nCPM)
- CYP4F8: (cell type enhanced, 1.2 nCPM)
- OR8G5: (group enriched, 45.9 nCPM)
- ACRBP: (group enriched, 939.1 nCPM)
- BRIP1: (cell type enhanced, 296.3 nCPM)
- BRI3BP: (cell type enhanced, 313.1 nCPM)
- SUMO2: (cell type enhanced, 394.1 nCPM)
- NAA60: (cell type enhanced, 47.1 nCPM)
- FAM194C: (cell type enhanced, 64.6 nCPM)
- AKR1E2: (cell type enhanced, 258.0 nCPM)
- NTN5: (cell type enhanced, 18.5 nCPM)
- SPANXN1: (cell type enhanced, 2.0 nCPM)
- UBE2F: (cell type enhanced, 57.2 nCPM)
- TDRD12: (cell type enhanced, 15.7 nCPM)
- GEMIN2: (cell type enhanced, 64.8 nCPM)
- CEP85L (centrosomal protein 85L): (cell type enhanced, 1278.8 nCPM)
- ODC1: (cell type enhanced, 1458.4 nCPM)
- ZBTB32: (group enriched, 109.5 nCPM)
- NDUFAF3: (cell type enhanced, 1761.2 nCPM)
- CCDC33: (cell type enhanced, 56.1 nCPM)
- TAF1L: (cell type enhanced, 1.2 nCPM)
- GALNT8: (cell type enhanced, 141.1 nCPM)
- KRTAP5-7: (cell type enhanced, 7.4 nCPM)
- BAG5: (cell type enhanced, 2665.7 nCPM)
- EFCAB12: (cell type enhanced, 29.9 nCPM)
- SPMIP1 (sperm microtubule inner protein 1): (cell type enhanced, 257.3 nCPM)
- LSMEM2 (leucine rich single-pass membrane protein 2): (cell type enriched, 500.6 nCPM)
- ZNF491: (cell type enhanced, 53.6 nCPM)
- FBXO6: (cell type enhanced, 189.5 nCPM)
- OR51L1: (cell type enhanced, 4.0 nCPM)
- GGPS1: (cell type enhanced, 884.2 nCPM)
- LYPD5: (cell type enhanced, 158.5 nCPM)
- SF3A1: (cell type enhanced, 179.7 nCPM)
- RESP18: (cell type enriched, 56.1 nCPM)
- UBN2: (cell type enhanced, 276.8 nCPM)
- CDR2L: (cell type enhanced, 111.1 nCPM)
- CYP51A1: (cell type enhanced, 142.7 nCPM)
- PIH1D2: (cell type enhanced, 179.4 nCPM)
- FBXW5: (cell type enriched, 3413.1 nCPM)
- ARRDC5: (cell type enhanced, 64.6 nCPM)
- SAXO3: (cell type enhanced, 5.1 nCPM)
- OAZ3: (cell type enriched, 21908.7 nCPM)
- CREM: (cell type enhanced, 1024.5 nCPM)
- NUP62: (cell type enhanced, 6.9 nCPM)
- CDKN1C: (cell type enhanced, 233.8 nCPM)
- MIS12: (cell type enhanced, 424.6 nCPM)
- RAB21 (RAB21, member RAS oncogene family): (cell type enhanced, 1002.7 nCPM)
- ACADL: (cell type enhanced, 105.6 nCPM)
- CHRNB2: (cell type enhanced, 22.6 nCPM)
- DNAJC18: (group enriched, 1921.8 nCPM)
- EFCAB10: (cell type enhanced, 106.2 nCPM)
- RNFT2: (cell type enhanced, 98.4 nCPM)
- ZSWIM2: (group enriched, 24.3 nCPM)
- CLCNKB: (group enriched, 146.5 nCPM)
- BLCAP: (cell type enhanced, 311.0 nCPM)
- KCTD7: (cell type enhanced, 19.2 nCPM)
- C9orf153 (chromosome 9 open reading frame 153): (group enriched, 503.1 nCPM)
- HSPB7: (cell type enhanced, 129.5 nCPM)
- CIB2: (cell type enriched, 501.2 nCPM)
- ERCC4 (ERCC excision repair 4, endonuclease catalytic subunit): (cell type enhanced, 220.3 nCPM)
- LSM11: (cell type enhanced, 22.2 nCPM)
- CCDC178: (cell type enhanced, 120.4 nCPM)
- SLC9B1: (cell type enhanced, 154.5 nCPM)
- GOLGA6D: (cell type enhanced, 2.7 nCPM)
- VIP: (cell type enhanced, 10.1 nCPM)
- AC009403.2: (cell type enhanced, 4.9 nCPM)
- DISP3: (cell type enhanced, 91.2 nCPM)
- MSMP: (group enriched, 326.4 nCPM)
- TXNDC8: (cell type enhanced, 918.4 nCPM)
- MTRR: (cell type enhanced, 219.0 nCPM)
- PAQR9: (cell type enhanced, 150.0 nCPM)
- RAD23B (RAD23 nucleotide excision repair protein B): (cell type enhanced, 2069.5 nCPM)
- GSK3A: (cell type enhanced, 15.4 nCPM)
- TSGA10: (cell type enhanced, 372.3 nCPM)
- KIFAP3: (cell type enhanced, 319.2 nCPM)
- MYL5: (group enriched, 149.4 nCPM)
- FBXO7: (cell type enhanced, 1098.3 nCPM)
- PDZD8: (cell type enhanced, 882.0 nCPM)
- IGHV1-24: (cell type enhanced, 1.0 nCPM)
- TSPAN11: (cell type enhanced, 20.0 nCPM)
- LIG3: (cell type enhanced, 121.0 nCPM)
- OR1L8: (cell type enhanced, 3.2 nCPM)
- CCDC184: (cell type enhanced, 16.8 nCPM)
- ANKRD50: (cell type enhanced, 91.7 nCPM)
- PIN1: (cell type enhanced, 1255.3 nCPM)
- MROH5: (cell type enhanced, 203.7 nCPM)
- TMEM132B: (cell type enhanced, 164.4 nCPM)
- UQCRC1: (cell type enhanced, 538.3 nCPM)
- SYMPK: (cell type enhanced, 227.4 nCPM)
- QTGAL: (cell type enhanced, 28.3 nCPM)
- HPCA: (cell type enhanced, 160.5 nCPM)
- ERICH6B: (cell type enhanced, 27.9 nCPM)
- PLEKHA3: (cell type enhanced, 739.2 nCPM)
- CFAP53: (group enriched, 741.6 nCPM)
- TAF9: (cell type enhanced, 5.6 nCPM)
- TUBG1: (cell type enhanced, 709.4 nCPM)
- TTC39C: (cell type enhanced, 504.8 nCPM)
- PRKCE (protein kinase C epsilon): (cell type enhanced, 932.2 nCPM)
- C16orf82 (chromosome 16 open reading frame 82): (cell type enriched, 9208.7 nCPM)
- H2AB1: (cell type enhanced, 65.4 nCPM)
- RIMS3: (cell type enhanced, 60.4 nCPM)
- PRRX1: (cell type enhanced, 486.3 nCPM)
- BOD1L2: (cell type enriched, 8773.3 nCPM)
- TBATA: (group enriched, 545.6 nCPM)
- GSS: (cell type enhanced, 320.7 nCPM)
- SLC16A1: (cell type enhanced, 57.6 nCPM)
- MAGEB5: (group enriched, 2.1 nCPM)
- EEF1E1: (group enriched, 222.0 nCPM)
- LYZL4: (group enriched, 196.4 nCPM)
- CCDC60: (cell type enhanced, 100.0 nCPM)
- RTRAF (RNA transcription, translation and transport factor): (cell type enhanced, 825.2 nCPM)
- SPRR4: (cell type enriched, 119.6 nCPM)
- FIBCD1: (cell type enhanced, 66.0 nCPM)
- SPDYC: (cell type enhanced, 17.9 nCPM)
- ELOF1: (cell type enhanced, 2533.2 nCPM)
- SPIRE1: (cell type enhanced, 491.0 nCPM)
- P2RX3: (group enriched, 39.7 nCPM)
- LRRC57: (cell type enhanced, 12.1 nCPM)
- PSMC4: (cell type enhanced, 139.8 nCPM)
- LPIN3: (cell type enhanced, 291.3 nCPM)
- SAMD15: (cell type enhanced, 190.3 nCPM)
- SPANXD: (cell type enriched, 2100.7 nCPM)
- BMP8A: (cell type enhanced, 319.6 nCPM)
- GSTO2: (cell type enhanced, 559.6 nCPM)
- FAM186B: (group enriched, 148.9 nCPM)
- CHRM4: (cell type enhanced, 10.0 nCPM)
- CDCA2: (cell type enhanced, 32.5 nCPM)
- TNFRSF8: (cell type enhanced, 13.4 nCPM)
- PEBP4: (cell type enhanced, 170.1 nCPM)
- AP2B1: (cell type enhanced, 1152.2 nCPM)
- ECRG4: (cell type enhanced, 226.9 nCPM)
- SLC27A5 (solute carrier family 27 member 5): (group enriched, 807.7 nCPM)
- CYTH2 (cytohesin 2): (cell type enhanced, 233.2 nCPM)
- ENTHD1: (cell type enhanced, 26.8 nCPM)
- CCDC126: (group enriched, 762.3 nCPM)
- SLC25A10: (cell type enhanced, 141.0 nCPM)
- E2F2: (cell type enriched, 32.5 nCPM)
- HIF1AN: (cell type enhanced, 80.1 nCPM)
- NMNAT3: (cell type enhanced, 333.2 nCPM)
- MROH2B: (group enriched, 74.3 nCPM)
- RBM5: (cell type enhanced, 325.1 nCPM)
- POLR3H: (cell type enhanced, 300.8 nCPM)
- TMEM202: (group enriched, 93.0 nCPM)
- MLF1 (myeloid leukemia factor 1): (group enriched, 19791.8 nCPM)
- FAM47B: (group enriched, 39.7 nCPM)
- PPP2R1B: (cell type enhanced, 218.4 nCPM)
- ASPHD2: (cell type enhanced, 34.6 nCPM)
- WNT2: (group enriched, 38.5 nCPM)
- GZF1: (cell type enhanced, 42.9 nCPM)
- UBB: (cell type enhanced, 2725.7 nCPM)
- AQP11: (cell type enhanced, 104.7 nCPM)
- PIK3R6: (cell type enhanced, 37.0 nCPM)
- KRT85: (cell type enriched, 31.1 nCPM)
- CENPS-CORT: (group enriched, 162.3 nCPM)
- UBE2G1: (cell type enhanced, 412.8 nCPM)
- LIN28B: (cell type enhanced, 45.2 nCPM)
- RPL38: (cell type enhanced, 4975.3 nCPM)
- WARS1: (cell type enhanced, 168.6 nCPM)
- EVX2: (group enriched, 7.4 nCPM)
- NOC4L: (cell type enhanced, 106.8 nCPM)
- DNAL4: (cell type enriched, 246.4 nCPM)
- GET1: (cell type enhanced, 22.1 nCPM)
- LRRC28: (cell type enhanced, 635.9 nCPM)
- RND2: (cell type enriched, 1019.4 nCPM)
- ADAM32: (cell type enhanced, 57.4 nCPM)
- SECISBP2: (cell type enhanced, 697.8 nCPM)
- UBC: (cell type enhanced, 5575.0 nCPM)
- PRR19: (cell type enhanced, 102.4 nCPM)
- AKAP14: (cell type enriched, 2646.1 nCPM)
- CLPP: (cell type enhanced, 313.0 nCPM)
- MAPK8IP1 (mitogen-activated protein kinase 8 interacting protein 1): (cell type enhanced, 43.2 nCPM)
- KIF21B: (cell type enhanced, 157.0 nCPM)
- EFCAB13: (cell type enhanced, 278.3 nCPM)
- SLIT1: (cell type enhanced, 74.9 nCPM)
- ZNF576 (zinc finger protein 576): (cell type enhanced, 2.6 nCPM)
- MAP4K2: (cell type enhanced, 55.0 nCPM)
- ARHGAP9: (cell type enhanced, 55.3 nCPM)
- ELAPOR2 (endosome-lysosome associated apoptosis and autophagy regulator family member 2): (cell type enhanced, 147.9 nCPM)
- DCAF6: (cell type enhanced, 1105.7 nCPM)
- CEP43: (cell type enhanced, 173.0 nCPM)
- CYB5R2: (cell type enhanced, 1009.7 nCPM)
- FSCN2: (cell type enhanced, 4.3 nCPM)
- BRICD5: (cell type enhanced, 14.8 nCPM)
- LHX4: (cell type enhanced, 160.8 nCPM)
- PNPLA6: (cell type enhanced, 192.9 nCPM)
- CFAP65: (cell type enhanced, 308.7 nCPM)
- AIFM2: (cell type enhanced, 87.9 nCPM)
- EBLN1: (group enriched, 12.2 nCPM)
- C18orf54: (cell type enhanced, 39.2 nCPM)
- GMPS: (cell type enhanced, 267.3 nCPM)
- LEMD1 (LEM domain containing 1): (cell type enriched, 6870.8 nCPM)
- ZDHHC22: (cell type enhanced, 9.1 nCPM)
- PPP2R2C: (cell type enhanced, 318.5 nCPM)
- TBL3: (cell type enhanced, 107.4 nCPM)
- PRICKLE3: (group enriched, 185.7 nCPM)
- NR1H3: (cell type enhanced, 72.8 nCPM)
- RSKR: (cell type enhanced, 29.2 nCPM)
- ACTN3 (actinin alpha 3): (group enriched, 29.7 nCPM)
